# bone growth

Organism: Xenopus laevis
Source: Gene Ontology annotations
Aspect: biological process
Evidence codes: ISS sequence or structural similarity

The increase in size or mass of a bone that contributes to the shaping of that bone.

Genes annotated directly (2):
- tsku.L (tsukushi, small leucine rich proteoglycan L homeolog): acts upstream of or within, ISS
- tsku.S (tsukushi, small leucine rich proteoglycan S homeolog): acts upstream of or within, ISS

Further genes annotated to more specific terms (1):
sox9.S

Identifier: GO:0098868
Parent terms: is a organ growth; part of bone development
Child terms with annotated genes: endochondral bone growth (1)
